Myeloid cell, Brain
Mus musculus, CellMarker 2.0

Cell Ontology: CL:0000763
Papers: PD-1/PD-L1 checkpoint blockade harnesses monocyte-derived macrophages to combat cognitive impairment in a tauopathy mouse model. Nature communications 2019 (PMID 30692527) | Immune cell profiling of the cerebrospinal fluid enables the characterization of the brain metastasis microenvironment. Nature communications 2021 (PMID 33686071) | High-parameter cytometry unmasks microglial cell spatio-temporal response kinetics in severe neuroinflammatory disease. Journal of neuroinflammation 2021 (PMID 34311763) | Culture shock: microglial heterogeneity, activation, and disrupted single-cell microglial networks in vitro. Molecular neurodegeneration 2022 (PMID 35346293)
Tissue: Brain
Condition: normal

Marker genes (8):
- Adgre1 (adhesion G protein-coupled receptor E1): reported as F4/80; experiment (PMID 34311763)
- C1qa (complement component 1, q subcomponent, alpha polypeptide): experiment (PMID 35346293)
- Cd68 (CD68 antigen): experiment (PMID 33686071)
- Hexb (hexosaminidase B): experiment (PMID 35346293)
- IBA-1: experiment (PMID 30692527)
- Itgam (integrin alpha M): experiment (PMID 34311763)
- Ptprc (protein tyrosine phosphatase receptor type C): experiment (PMID 34311763)
- Trem2 (triggering receptor expressed on myeloid cells 2): experiment (PMID 35346293)
